Organism: Homo sapiens
Source: miEAA, GO Annotations indirect mature

microRNAs (29):
hsa-miR-1250-3p, hsa-miR-153-5p, hsa-miR-183-3p, hsa-miR-208a-3p, hsa-miR-208b-3p, hsa-miR-21-3p, hsa-miR-21-5p, hsa-miR-3180-5p, hsa-miR-3617-5p, hsa-miR-3923, hsa-miR-4289, hsa-miR-4452, hsa-miR-4659a-3p, hsa-miR-4659b-3p, hsa-miR-4742-3p, hsa-miR-486-5p, hsa-miR-499a-5p, hsa-miR-520a-5p, hsa-miR-525-5p, hsa-miR-548e-5p, hsa-miR-549a-3p, hsa-miR-5696, hsa-miR-579-3p, hsa-miR-587, hsa-miR-641,
hsa-miR-664a-3p, hsa-miR-664b-3p, hsa-miR-6875-3p, hsa-miR-92a-1-5p

microRNA set: thrombin-activated receptor signaling pathway (GO:0070493)
